Organism: Homo sapiens
Source: Alliance of Genome Resources disease annotations
Further genes annotated only to more specific terms: 1318
Evidence codes: IEA electronic annotation; IMP mutant phenotype

Associated genes (121):
- AKT1 (AKT serine/threonine kinase 1): implicated via orthology, IEA based on Akt (Dme)
- AKT2 (AKT serine/threonine kinase 2): implicated via orthology, IEA based on Akt (Dme)
- AKT3 (AKT serine/threonine kinase 3): implicated via orthology, IEA based on Akt (Dme)
- ALPG (alkaline phosphatase, germ cell): implicated via orthology, IEA based on PHO8 (Sce)
- ALPI (alkaline phosphatase, intestinal): implicated via orthology, IEA based on PHO8 (Sce)
- ALPL (alkaline phosphatase, biomineralization associated): implicated via orthology, IEA based on PHO8 (Sce)
- ALPP (alkaline phosphatase, placental): implicated via orthology, IEA based on PHO8 (Sce)
- ARAF (A-Raf proto-oncogene, serine/threonine kinase): implicated via orthology, IEA based on Raf (Dme)
- BIRC2 (baculoviral IAP repeat containing 2): implicated via orthology, IEA based on Diap1 (Dme)
- BIRC3 (baculoviral IAP repeat containing 3): implicated via orthology, IEA based on Diap1 (Dme)
- BORCS8-MEF2B (BORCS8-MEF2B readthrough): implicated via orthology, IEA based on Mef2 (Dme)
- BRAF (B-Raf proto-oncogene, serine/threonine kinase): implicated via orthology, IEA based on Raf (Dme)
- CDH10 (cadherin 10): implicated via orthology, IEA based on shg (Dme)
- CDH11 (cadherin 11): implicated via orthology, IEA based on shg (Dme)
- CDH12 (cadherin 12): implicated via orthology, IEA based on shg (Dme)
- CDH18 (cadherin 18): implicated via orthology, IEA based on shg (Dme)
- CDH19 (cadherin 19): implicated via orthology, IEA based on shg (Dme)
- CDH2 (cadherin 2): implicated via orthology, IEA based on shg (Dme)
- CDH20 (cadherin 20): implicated via orthology, IEA based on shg (Dme)
- CDH22 (cadherin 22): implicated via orthology, IEA based on shg (Dme)
- CDH5 (cadherin 5): implicated via orthology, IEA based on shg (Dme)
- CDH6 (cadherin 6): implicated via orthology, IEA based on shg (Dme)
- CDH7 (cadherin 7): implicated via orthology, IEA based on shg (Dme)
- CDH8 (cadherin 8): implicated via orthology, IEA based on shg (Dme)
- CDH9 (cadherin 9): implicated via orthology, IEA based on shg (Dme)
- CSF1R (colony stimulating factor 1 receptor): implicated via orthology, IEA based on Pvr (Dme)
- CSK (C-terminal Src kinase): implicated via orthology, IEA based on Csk (Dme)
- CTNNB1 (catenin beta 1): implicated via orthology, IEA based on arm (Dme)
- CTNS (cystinosin, lysosomal cystine transporter): implicated via orthology, IEA based on ERS1 (Sce)
- DLG1 (discs large MAGUK scaffold protein 1): implicated via orthology, IEA based on dlg1 (Dme)
- DLG2 (discs large MAGUK scaffold protein 2): implicated via orthology, IEA based on dlg1 (Dme)
- DLG3 (discs large MAGUK scaffold protein 3): implicated via orthology, IEA based on dlg1 (Dme)
- DLG4 (discs large MAGUK scaffold protein 4): implicated via orthology, IEA based on dlg1 (Dme)
- DLL1 (delta like canonical Notch ligand 1): implicated via orthology, IEA based on Delta (Dme)
- DLL4 (delta like canonical Notch ligand 4): implicated via orthology, IEA based on Delta (Dme)
- DUSP10 (dual specificity phosphatase 10): implicated via orthology, IEA based on puc (Dme)
- EDA (ectodysplasin A): implicated via orthology, IEA based on egr (Dme)
- EGFR (epidermal growth factor receptor): implicated via orthology, IEA based on Egfr (Dme)
- ERBB2 (erb-b2 receptor tyrosine kinase 2): implicated via orthology, IEA based on Egfr (Dme)
- ERBB3 (erb-b2 receptor tyrosine kinase 3): implicated via orthology, IEA based on Egfr (Dme)
- ERBB4 (erb-b2 receptor tyrosine kinase 4): implicated via orthology, IEA based on Egfr (Dme)
- FAT4 (FAT atypical cadherin 4): implicated via orthology, IEA based on ft (Dme)
- FLT1 (fms related receptor tyrosine kinase 1): implicated via orthology, IEA based on Pvr (Dme)
- FLT3 (fms related receptor tyrosine kinase 3): implicated via orthology, IEA based on Pvr (Dme)
- FLT4 (fms related receptor tyrosine kinase 4): implicated via orthology, IEA based on Pvr (Dme)
- HPGD (15-hydroxyprostaglandin dehydrogenase): implicated via orthology, IEA based on Hpgd (Rno)
- HRAS (HRas proto-oncogene, GTPase): implicated via orthology, IEA based on Ras85D (Dme)
- IGF1R (insulin like growth factor 1 receptor): implicated via orthology, IEA based on InR (Dme)
- ING1 (inhibitor of growth family member 1): implicated via orthology, IEA based on CG7379 (Dme)
- ING2 (inhibitor of growth family member 2): implicated via orthology, IEA based on CG7379 (Dme)
- INSR (insulin receptor): implicated via orthology, IEA based on InR (Dme)
- INSRR (insulin receptor related receptor): implicated via orthology, IEA based on InR (Dme)
- IRAK3 (interleukin 1 receptor associated kinase 3): implicated, IMP PMID:21278795
- JUP (junction plakoglobin): implicated via orthology, IEA based on arm (Dme)
- KDR (kinase insert domain receptor): implicated via orthology, IEA based on Pvr (Dme)
- KIT (KIT proto-oncogene, receptor tyrosine kinase): implicated via orthology, IEA based on Pvr (Dme)
- KRAS (KRas proto-oncogene, GTPase): implicated via orthology, IEA based on Ras85D (Dme)
- LATS1 (large tumor suppressor kinase 1): implicated via orthology, IEA based on wts (Dme)
- LATS2 (large tumor suppressor kinase 2): implicated via orthology, IEA based on wts (Dme)
- LCK (LCK proto-oncogene, Src family tyrosine kinase): implicated via orthology, IEA based on Src64B (Dme)
- LLGL1 (LLGL scribble cell polarity complex component 1): implicated via orthology, IEA based on l(2)gl (Dme)
- LLGL2 (LLGL scribble cell polarity complex component 2): implicated via orthology, IEA based on l(2)gl (Dme)
- MAP2K7 (mitogen-activated protein kinase kinase 7): implicated via orthology, IEA based on hep (Dme)
- MAP4K4 (mitogen-activated protein kinase kinase kinase kinase 4): implicated via orthology, IEA based on msn (Dme)
- MATK (megakaryocyte-associated tyrosine kinase): implicated via orthology, IEA based on Csk (Dme)
- MEF2A (myocyte enhancer factor 2A): implicated via orthology, IEA based on Mef2 (Dme)
- MEF2B (myocyte enhancer factor 2B): implicated via orthology, IEA based on Mef2 (Dme)
- MEF2C (myocyte enhancer factor 2C): implicated via orthology, IEA based on Mef2 (Dme)
- MEF2D (myocyte enhancer factor 2D): implicated via orthology, IEA based on Mef2 (Dme)
- MINK1 (misshapen like kinase 1): implicated via orthology, IEA based on msn (Dme)
- MYC (MYC proto-oncogene, bHLH transcription factor): implicated via orthology, IEA based on Myc (Dme)
- NKAP (NFKB activating protein): implicated via orthology, IEA based on Nkap (Dme)
- NKAPL (NFKB activating protein like): implicated via orthology, IEA based on Nkap (Dme)
- NOTCH1 (notch receptor 1): implicated via orthology, IEA based on N (Dme)
- NOTCH2 (notch receptor 2): implicated via orthology, IEA based on N (Dme)
- NOTCH2NLB (notch 2 N-terminal like B): implicated via orthology, IEA based on N (Dme)
- NOTCH2NLR (notch 2 N-terminal like R): implicated via orthology, IEA based on N (Dme)
- NOTCH3 (notch receptor 3): implicated via orthology, IEA based on N (Dme)
- NRAS (NRAS proto-oncogene, GTPase): implicated via orthology, IEA based on Ras85D (Dme)
- PCDH1 (protocadherin 1): implicated via orthology, IEA based on shg (Dme)
- PCDH11X (protocadherin 11 X-linked): implicated via orthology, IEA based on shg (Dme)
- PCDH20 (protocadherin 20): implicated via orthology, IEA based on shg (Dme)
- PCDH7 (protocadherin 7): implicated via orthology, IEA based on shg (Dme)
- PCDH9 (protocadherin 9): implicated via orthology, IEA based on shg (Dme)
- PDGFRA (platelet derived growth factor receptor alpha): implicated via orthology, IEA based on Pvr (Dme)
- PDGFRB (platelet derived growth factor receptor beta): implicated via orthology, IEA based on Pvr (Dme)
- PHC1 (polyhomeotic homolog 1): implicated via orthology, IEA based on ph-d (Dme), ph-p (Dme)
- PHC2 (polyhomeotic homolog 2): implicated via orthology, IEA based on ph-p (Dme)
- PHC3 (polyhomeotic homolog 3): implicated via orthology, IEA based on ph-d (Dme), ph-p (Dme)
- PRKCI (protein kinase C iota): implicated via orthology, IEA based on aPKC (Dme)
- PRKCZ (protein kinase C zeta): implicated via orthology, IEA based on Prkcz (Rno), aPKC (Dme)
- RAB17 (RAB17, member RAS oncogene family): implicated via orthology, IEA based on Rab5 (Dme)
- RAB5A (RAB5A, member RAS oncogene family): implicated via orthology, IEA based on Rab5 (Dme)
- RAB5B (RAB5B, member RAS oncogene family): implicated via orthology, IEA based on Rab5 (Dme)
- RAB5C (RAB5C, member RAS oncogene family): implicated via orthology, IEA based on Rab5 (Dme)
- RAF1 (Raf-1 proto-oncogene, serine/threonine kinase): implicated via orthology, IEA based on Raf (Dme)
- RPL14 (ribosomal protein L14): implicated via orthology, IEA based on RpL14 (Dme)
- RRAS (RAS related): implicated via orthology, IEA based on Ras64B (Dme)
- RRAS2 (RAS related 2): implicated via orthology, IEA based on Ras64B (Dme)
- S1PR2 (sphingosine-1-phosphate receptor 2): implicated via orthology, IEA based on s1pr2 (Dre)
- SALL1 (spalt like transcription factor 1): implicated via orthology, IEA based on salr (Dme)
- SALL2 (spalt like transcription factor 2): implicated via orthology, IEA based on salr (Dme)
- SALL3 (spalt like transcription factor 3): implicated via orthology, IEA based on salm (Dme)
- SALL4 (spalt like transcription factor 4): implicated via orthology, IEA based on salm (Dme), salr (Dme)
- SCD (stearoyl-CoA desaturase): implicated via orthology, IEA based on Scd (Rno)
- SCRIB (scribble planar cell polarity protein): implicated via orthology, IEA based on scrib (Dme)
- SLC30A7 (solute carrier family 30 member 7): implicated via orthology, IEA based on ZnT86D (Dme)
- SNAI2 (snail family transcriptional repressor 2): implicated via orthology, IEA based on sna (Dme)
- SOCS4 (suppressor of cytokine signaling 4): implicated via orthology, IEA based on Socs36E (Dme)
- SOCS5 (suppressor of cytokine signaling 5): implicated via orthology, IEA based on Socs36E (Dme)
- STK11 (serine/threonine kinase 11): implicated via orthology, IEA based on Lkb1 (Dme)
- STK3 (serine/threonine kinase 3): implicated via orthology, IEA based on hpo (Dme)
- STK4 (serine/threonine kinase 4): implicated via orthology, IEA based on hpo (Dme)
- STX12 (syntaxin 12): implicated via orthology, IEA based on Syx7 (Dme)
- STX7 (syntaxin 7): implicated via orthology, IEA based on Syx7 (Dme)
- TNIK (TRAF2 and NCK interacting kinase): implicated via orthology, IEA based on msn (Dme)
- TSG101 (tumor susceptibility 101): implicated via orthology, IEA based on TSG101 (Dme)
- VPS25 (vacuolar protein sorting 25 homolog): implicated via orthology, IEA based on Vps25 (Dme)
- WWTR1 (WW domain containing transcription regulator 1): implicated via orthology, IEA based on yki (Dme)
- XIAP (X-linked inhibitor of apoptosis): implicated via orthology, IEA based on Diap1 (Dme)
- YAP1 (Yes1 associated transcriptional regulator): implicated via orthology, IEA based on yki (Dme)

Disease: carcinoma
A cell type cancer that has material basis in abnormally proliferating cells derives from epithelial cells.
Identifier: DOID:305
Synonyms: anaplastic carcinoma; anaplastic carcinomas; Carcinomas; Carcinomatoses; Carcinomatosis; epithelial cancer
Parent terms: is a cell type cancer; is a Glandular and Epithelial Neoplasms
Child terms with annotated genes: small cell carcinoma (53); salivary gland carcinoma (5); gastrointestinal carcinoma (2); colorectal carcinoma (163); adenoid cystic carcinoma (11); tongue carcinoma (1); prostate carcinoma (110); esophageal carcinoma (144); vulva carcinoma (4); colon carcinoma (81); parathyroid carcinoma (2); head and neck carcinoma (67); squamous cell carcinoma (332); neuroendocrine carcinoma (48); ovary epithelial cancer (85); glottis carcinoma (1); laryngeal carcinoma (29); transitional cell carcinoma (89); endometrial carcinoma (96); cervix carcinoma (44); adenocarcinoma (987); papillary carcinoma (6); embryonal carcinoma (13); skin carcinoma (27); breast carcinoma (204); bronchus carcinoma (397); lung carcinoma (414); adrenal carcinoma (1); thyroid gland carcinoma (51); ovarian carcinoma (58); bladder carcinoma (7); sarcomatoid carcinoma (2); renal carcinoma (232); mucoepidermoid carcinoma (3); large cell carcinoma (7); bile duct carcinoma (116); pancreatic carcinoma (131); small intestine carcinoma (3); nasal cavity carcinoma (2); gallbladder carcinoma (21); Ehrlich tumor carcinoma (2); stomach carcinoma (84); malignant cystadenoma (11); liver carcinoma (487); in situ carcinoma (129); nasopharynx carcinoma (62)
